Disease: developmental and epileptic encephalopathy 30
Species: Drosophila melanogaster
Database: Alliance of Genome Resources disease annotations
Description: A developmental and epileptic encephalopathy characterized by onset in the first few months of life of refractory seizures andseverely impaired or absent developmental progress that has material basis in heterozygous mutation in the SIK1 gene on chromosome 21q22.
Identifier: DOID:0080465
Synonyms: DEE30; early infantile epileptic encephalopathy 30; EIEE30
Parent terms: is a early infantile epileptic encephalopathy; is a autosomal dominant disease; is a developmental and epileptic encephalopathy
Evidence codes: IEA electronic annotation

Associated genes (1):
- Sik2 (Salt-inducible kinase 2): implicated via orthology, IEA based on SIK1 (Hsa)
